# positive regulation of pentose-phosphate shunt (GO:1905857)

Organism: Mus musculus
Source: miEAA, GO Annotations indirect mature

microRNAs (6):
- mmu-miR-666-3p
- mmu-miR-370-3p
- mmu-miR-188-5p
- mmu-miR-99b-5p
- mmu-miR-15a-5p
- mmu-miR-9-5p
